Organism: Homo sapiens
Source: Harmonizome dataset GO Biological Process Annotations 2025
Set type: biological process
Association: gene-biological process associations from curated gene annotations
Measurement: association by literature curation

Genes (21):
ARRB2 CEACAM1 CLEC12B CX3CR1 FCGR2B GRB2 HLA-E HLA-F HLA-G INPP5D KIR2DL4 KLRC1 KLRD1 LGALS9 LILRB1 MICA NECTIN2 NECTIN4 PTPRC PVR TIGIT

Gene set: negative regulation of leukocyte mediated cytotoxicity
Any process that stops, prevents, or reduces the rate of leukocyte mediated cytotoxicity. (Gene Ontology, GO_0001911)
Link: http://amigo.geneontology.org/amigo/term/GO:0001911
